Gene list: lytic vacuole (GO:0000323)
Species: Drosophila melanogaster
Database: FlyEnrichr library GO Cellular Component 2018
Set type: genes annotated to a Gene Ontology cellular component

Genes (56):
cd Ppt1 cathD CG13442 Cln3 CtsL4 Lamtor4 CG10474 psidin Vps16A wcy Ppt2 asrij yki Sap-r CG15399 Rab7 cer ClC-b Arl8 CG15117 Syt7 CtsK1 N CtsL2
CG15534 Wdr24 betaGlu CG12163 bchs lqf RagA-B mio CG4372 CG4025 dsb Lamp1 CG15533 Rab32 Fuca Syx16 CtsK2 CtsB CtsL1 Nup44A CtsL3 Swim Trpml beta-Man Uvrag
CG6337 dor RagC-D Tsp42Ej car CG1827
